Organism: Homo sapiens
Source: ChEA3 tissue library, fibroblast
Content: genes co-expressed with the factor in samples of this tissue

Co-expressed genes (300):
CCDC63, AC069513.1, CRYAA, LRIT2, RNASE9, ZNF285CP, MAGEA7P, CCDC166, RP13-977E11.1, SLITRK2, C7orf33, PRSS58, TARS2P1, USP17L18, OR4A46P, OR52E6, CTD-2343P13.1, RP3-492P14.2, OR4C9P, OR11H4, BECN1P2, CT45A2, CH507-236L23.4, RP11-638L3.2, OR10T2,
AC092646.1, UGT2B25P, AC006022.4, AC062016.3, RP11-810K23.10, ANKRD26P2, RP11-983G14.5, MTND2P11, IFNWP18, CTD-2564P9.3, OR4C14P, OR4A18P, IGHV3-57, IGKV1-37, AC016907.2, IGHEP1, AC079776.6, OR6C74, RP11-775A1.2, RP4-555N2.4, RP11-61D1.3, OR5L2, RP11-589F4.2, OR13C8, RP11-127H13.1,
OR1X5P, OR6B2, KRTAP12-2, RP11-983G14.2, VN1R9P, MTCYBP20, ANHX, TSPY10, OR7E8P, RP1-272E8.2, CLDN25, TRIM43CP, AGGF1P4, IGHV3-42, RP11-402P6.15, RP11-554D14.1, AC016908.1, RP11-813N20.2, CBLN4, FAM90A6P, RP11-266I3.9, AC012075.1, FAM90A14, CSHL1, EIF2AP4,
OR4V1P, IGHV1OR15-3, CYP11B2, DUX4L20, DUX4L22, DUX4L23, DUX4L24, FAM90A5, KRTAP4-6, AP001425.14, RP11-60C6.3, KRTAP10-5, OR4A43P, RAC1P8, OR4G1P, RP11-91K8.4, RP11-59E19.3, GLYATL3, FNDC3CP, RP11-500M10.1, GCSHP1, WBP1LP1, GSTA7P, MGAT2P2, RP11-646J21.7,
DUX4L25, IL22RA2, SPATA31D2P, OR9A1P, OR2M5, OR7E25P, GTF2IP3, VN1R96P, GHC-602D8.2, CEACAM18, RP11-81M19.1, GUCA2B, OR5M8, OR4D11, NKX6-3, DSCR4, RP11-368M16.10, OR4K1, HM190170.1, MAGEB16, SSU72L2, MTND4P34, TNP2, RP11-68L18.2, AC007115.3,
MROH2A, STATH, SLC38A8, VN1R5, RP11-90K18.1, THAP12P5, OR1G1, NXNP1, RP11-314A15.2, CTC-344H19.6, SALL4P2, RP11-659P15.2, RP11-321E2.8, CLDN17, RP11-382F24.1, TRIM49D2, SPPL2C, RP11-126O22.4, RP11-536C10.20, MS4A8, UGT2A3, REXO1L12P, NIPA2P1, CICP18, AC073135.8,
CICP6, CLEC19A, FGF3, OR4D7P, SCGB1D1, OR2M4, DUX4L35, PGBP, OR9L1P, EXOGP1, NMNAT1P2, SFTPA1, FAM90A27P, GOLGA6B, GOLGA8CP, AC098826.5, VSTM2B, EIF4BP4, HTR3A, BSNDP4, RP11-1360M22.2, SIGLEC28P, PVALEF, RP11-810K23.6, AC079355.1,
AC103564.6, RP13-266I11.1, OR52M2P, TSPY3, RP11-294C11.1, CENPUP1, FOXD4L4, RP11-404F10.6, OR2Y1, UGT2B26P, C1QL2, CXCR2P1, CCDC187, DUX4L16, TUBA3GP, PPP1R14BP5, AGGF1P5, ZDHHC20P4, RP11-119H12.3, PTCD2P2, TCP10L3, PPP1R26P4, GPR6, MYO5BP2, TGM7,
SERTM2, MAGEA11, RESP18, PHB1P17, SLC6A1, KRABD5P1, SLC9B1P2, RP11-342M3.2, MRGPRX4, APOBEC1, CTD-2557P19.4, GGT3P, FAM47B, TRPC7, POM121L8P, ZNF209P, TAS2R62P, TACC1P1, SLC22A24, FAM90A24, TDRD5, CALCA, SERPINA4, PRR20C, KCNK4,
NLRP13, LCN6, RP11-603B13.1, AC111200.7, OR7E121P, LRIT1, CH507-210P18.3, GAS2L1P2, RP1-300I2.2, RP4-614C10.3, SLC2A3P2, RP11-216M21.4, ACTRT1, RP11-335L23.2, TRIML1, SLC22A8, REG1B, WNT1, MTND5P27, RP11-203F10.1, OR10AD1, LIPF, RP11-399D15.1, RP11-536P16.5, TUBA3C,
PDYN, ZNF971P, ZNF705EP, CCNB2P1, CTC-235G5.2, ABCC8, PABPC1L2B, KRT37, TRAV8-3, MTCYBP29, RIOK3P1, CEACAMP3, SLC17A3, KNOP1P5, UBTFL5, DRD5P2, OSBPL9P4, DEFB106A, RP11-521C20.1, RP11-463J7.1, RP11-643A5.1, RP13-359K18.1, NENFP3, MTND5P34, SAPCD2P4,
RP11-774G5.1, RP11-265D19.8, RP11-758H6.1, MTCYBP8, AF003529.2, IGHV1OR15-9, RP11-107P7.2, OR5AQ1P, RP11-550A9.1, RP11-123G9.1, TUBBP11, VN1R35P, RP1-164L12.1, OR11H5P, IGHV3OR16-16, RP11-323K10.1, CTC-394G3.2, SNX18P14, YRDCP3, OR4C11, VN1R66P, B4GALNT2P1, SPEM2, RBMY1J, RP5-1025A1.2

Transcription factor: POU3F4 (POU class 3 homeobox 4)
